Organism: Danio rerio
Source: Gene Ontology annotations
Aspect: molecular function
Evidence codes: IBA biological aspect of ancestor; IEA electronic annotation

Genes annotated directly (1):
- itpa (inosine triphosphatase (nucleoside triphosphate pyrophosphatase)): enables, IBA; IEA

GO term: XTP diphosphatase activity
Catalysis of the reaction: XTP + H2O = XMP + H+ + diphosphate.
Identifier: GO:0036222
Synonyms: XTP pyrophosphohydrolase activity; XTPase activity
Parent terms: is a nucleoside triphosphate diphosphatase activity
